Organism: Rattus norvegicus
Source: miEAA, miRWalk GO mature

microRNAs (5):
rno-miR-146a-5p, rno-miR-23b-3p, rno-miR-290, rno-miR-29a-3p, rno-miR-34a-5p

microRNA set: GO0007492 endoderm development
